Organism: Homo sapiens
Source: Enrichr library Enrichr Users Contributed Lists 2020
Set type: gene lists contributed by users
Resource: https://maayanlab.cloud/Enrichr

Genes (50):
BANP CBFA2T3 CCBE1 CCDC117 CDKN1A CFP CIRBP CLEC14A CRELD2 DBP DNAJB1 DOK3 EPHA7 FAM107A FAM163B FKBP4 FOSB FOSL2 FUS GJB6 GPR17 GPR3 GPT2 GRM4 HS3ST2
HSPA5 HSPA8 HSPH1 KLF4 LMO7 MED20 NFIL3 P4HA1 PAQR8 PDIA4 RIMS4 RSRP1 SBK1 SLC60A1 STIP1 TFRC THBS4 TNFRSF25 TNIK TREM2 TREML1 XBP1 ZBTB40 ZNF436 ZNF608

Gene list: TREM2 KO Mouse - b.4mhip - Top50
